Gene list: GOBP_CEREBELLAR_GRANULAR_LAYER_MORPHOGENESIS
Species: Mus musculus
Database: MSigDB 2026.2.Mm, GO biological process
Description: cerebellar granular layer morphogenesis
Exact source: GO:0021683

Members (15):
Atp2b2, Cbln1, Ccdc134, Grid2, Igsf3, Kif14, Kndc1, Nav2, Nfix, Nrxn1, Ophn1, Prox1, Serpine2, Ulk1, Wnt7a
